Phenotype: decreased level of early meiotic gene mRNA during meiotic cell cycle
Species: Schizosaccharomyces pombe
Database: PomBase single-locus phenotype annotations
Description: A cell phenotype in which the amount of RNA transcribed from early meiotic genes measured in a cell is lower than normal during the meiotic cell cycle. Early meiotic genes are normally transcribed during pre-meiotic S phase and recombination.
Identifier: FYPO:0005121
Synonyms: decreased level of early meiosis gene mRNA during meiotic cell cycle; decreased level of early meiotic gene RNA during meiotic cell cycle; decreased level of early meiotic gene transcripts during meiotic cell cycle
Parent terms: is a decreased RNA level during meiotic cell cycle

Genes whose perturbation gives this phenotype (2):
- iss10 (protein Iss10): pir1-SD (amino_acid_mutation, Not assayed or wild type, transcript expression level) PMID:33574613
- rep1 (MBF transcription factor activator Rep1): rep1delta (deletion, transcript expression level) PMID:17927811
